GO term: phospholipase C-activating dopamine receptor signaling pathway
Species: Mus musculus
Database: Gene Ontology annotations
Description: A phospholipase C-activating receptor G protein-coupled receptor signaling pathway initiated by dopamine binding to its receptor on the surface of a target cell, and ending with the regulation of a downstream cellular process, e.g. transcription.
Identifier: GO:0060158
Parent terms: is a phospholipase C-activating G protein-coupled receptor signaling pathway; is a G protein-coupled dopamine receptor signaling pathway
Aspect: biological process
Evidence codes: IBA biological aspect of ancestor; IDA direct assay; IEA electronic annotation; IGI genetic interaction; IMP mutant phenotype; ISO sequence orthology

Genes annotated directly (8):
- Drd1 (dopamine receptor D1): acts upstream of or within, IDA (occurs in forebrain) PMID:15016423; IGI with Drd2 (occurs in corpus striatum) PMID:17194762; IGI with Gna11 (occurs in corpus striatum) PMID:17194762; IGI with Gnaq (occurs in corpus striatum) PMID:17194762; 1 more | involved in, IEA; ISO
- Drd2 (dopamine receptor D2): acts upstream of or within, IDA (occurs in forebrain) PMID:15016423; IGI with Gna11 (occurs in corpus striatum) PMID:17194762; IGI with Gnaq (occurs in corpus striatum) PMID:17194762; IGI with Drd1 (occurs in corpus striatum) PMID:17194762; 1 more
- Drd4 (dopamine receptor D4): involved in, IEA; ISO
- Gna11 (guanine nucleotide binding protein, alpha 11): acts upstream of or within, IGI with Drd2 (occurs in corpus striatum) PMID:17194762; IGI with Gnaq (occurs in corpus striatum) PMID:17194762; IGI with Drd1 (occurs in corpus striatum) PMID:17194762 | involved in, IBA; IEA
- Gna14 (guanine nucleotide binding protein, alpha 14): involved in, IBA; IEA
- Gna15 (guanine nucleotide binding protein, alpha 15): involved in, IBA
- Gnaq (guanine nucleotide binding protein, alpha q polypeptide): acts upstream of or within, IGI with Drd2 (occurs in corpus striatum) PMID:17194762; IGI with Gna11 (occurs in corpus striatum) PMID:17194762; IGI with Drd1 (occurs in corpus striatum) PMID:17194762 | involved in, IEA
- Nherf1 (NHERF family PDZ scaffold protein 1): acts upstream of or within, IMP PMID:20200151
